early reproductive senescence
Mus musculus (genes given as human orthologs), Harmonizome dataset MPO Gene-Phenotype Associations

loss of reproductive capacity occurring at an earlier than expected age (Mammalian Phenotype Ontology, MP_0008995)

Link: http://www.informatics.jax.org/searches/Phat.cgi?id=MP:0008995
Set type: phenotype
Association: gene-phenotype associations from phenotyping studies of knockout mice
Measurement: association by various assays depending on phenotype

Genes (21):
- AMHR2 (anti-Mullerian hormone receptor type 2)
- CD59 (CD59 molecule (CD59 blood group))
- CYP17A1 (cytochrome P450 family 17 subfamily A member 1)
- FANCA (FA complementation group A)
- FOXO3 (forkhead box O3)
- FSHR (follicle stimulating hormone receptor)
- FST (follistatin)
- JMJD1C (jumonji domain containing 1C)
- KITLG (KIT ligand)
- MAGEL2 (MAGE family member L2)
- NHLH2 (nescient helix-loop-helix 2)
- NXF2 (nuclear RNA export factor 2)
- PCSK6 (proprotein convertase subtilisin/kexin type 6)
- PER1 (period circadian regulator 1)
- PER2 (period circadian regulator 2)
- PFDN5 (prefoldin subunit 5)
- SFTPC (surfactant protein C)
- SPO11 (SPO11 initiator of meiotic double strand breaks)
- TAF4B (TATA-box binding protein associated factor 4b)
- TBXT (T-box transcription factor T)
- TOP3B (DNA topoisomerase III beta)
